microRNA set: AC020663.1
Species: Homo sapiens
Database: miEAA, NPInter precursor

microRNAs (4):
- hsa-mir-122
- hsa-mir-150
- hsa-mir-24-1
- hsa-mir-98
